Organism: Sus scrofa
Source: Gene Ontology annotations
Aspect: biological process
Evidence codes: IBA biological aspect of ancestor; IEA electronic annotation

Genes annotated directly: involved in, IEA (58):
TRAF3IP2, HECTD2, DCAF15, CUL3, DTL, UBE4A, BFAR, CUL4B, UBE2E1, RNF41, SPOP, TRIM21, PELI1, MKRN2, ZSWIM2, PRAME, UBE4B, CBFB, MUL1, TNKS, TRIM58, RNF152, ARIH2, CTNNB1, PEX12,
UBE2D3, RBCK1, RNF167, PELI3, TMEM129, DDB2, AMFR, TRIM6, RNF180, RNF126, BTRC, WDR77, LRSAM1, HLTF, RNF115, BIRC2, FBXL7, SKP1, FBXW11, RNF135, AMBRA1, TRIM32, RBX1, MKRN1, TRAF6,
MKRN3, RNF220, DDA1, RNF31, TNKS2, FBXL17, RNF20, RUSC1

Genes annotated directly: involved in, IBA (28):
A0A8D1I9E9, A0A8W4FNY7, FBXO28, HECTD1, LOC102158088, MARCHF1, MARCHF8, RNF114, RNF166, TRIM2, TRIM3, TRIM71, TRIP12, UBE2A, UBE2C, UBE2G2, UBE2H, UBE2J1, UBE2K, UBE2L6, UBE2QL1, UBE2R2, UBE2S, UBE2T, UBE2W,
UBOX5, WSB1, WSB2

Genes annotated directly: involved in, IBA; IEA (13):
- ERCC8 (ERCC excision repair 8, CSA ubiquitin ligase complex subunit)
- RNF125 (ring finger protein 125)
- TOPORS (TOP1 binding arginine/serine rich protein, E3 ubiquitin ligase)
- UBR5 (ubiquitin protein ligase E3 component n-recognin 5)
- CDC34 (cell division cycle 34, ubiqiutin conjugating enzyme)
- RC3H1 (ring finger and CCCH-type domains 1)
- KLHL42 (kelch like family member 42)
- MARCHF5 (membrane associated ring-CH-type finger 5)
- RC3H2 (ring finger and CCCH-type domains 2)
- SHPRH (SNF2 histone linker PHD RING helicase)
- FBXO4 (F-box protein 4)
- UBE3D (ubiquitin protein ligase E3D)
- STUB1 (STIP1 homology and U-box containing protein 1)

Genes annotated directly: involved in, IEA; IBA (5):
UBE3A PELI2 UBE3C UBE3B DZIP3

Further genes annotated to more specific terms (79):
- A0A286ZPA7
- A0A287ARH9
- A0A4X1W2Y5
- A0A8W4FRB3
- AKTIP (AKT interacting protein)
- ANAPC1 (anaphase promoting complex subunit 1)
- ANAPC10 (anaphase promoting complex subunit 10)
- ANAPC15 (anaphase promoting complex subunit 15)
- ANAPC16 (anaphase promoting complex subunit 16)
- ANAPC4 (anaphase promoting complex subunit 4)
- ANAPC5 (anaphase promoting complex subunit 5)
- ANAPC7 (anaphase promoting complex subunit 7)
- AREL1 (apoptosis resistant E3 ubiquitin protein ligase 1)
- ARRDC4 (arrestin domain containing 4)
- BARD1 (BRCA1 associated RING domain 1)
- BRCA1 (BRCA1 DNA repair associated)
- CBL (Cbl proto-oncogene)
- CDC23 (cell division cycle 23)
- CDC26 (cell division cycle 26)
- CUL1 (cullin 1)
- CUL5 (cullin 5)
- DTX3L (deltex E3 ubiquitin ligase 3L)
- DTX4 (deltex E3 ubiquitin ligase 4)
- FBXO38 (F-box protein 38)
- FBXO45 (F-box protein 45)
- FBXO9 (F-box protein 9)
- HACE1 (HECT domain and ankyrin repeat containing E3 ubiquitin protein ligase 1)
- KBTBD2 (kelch repeat and BTB domain containing 2)
- KBTBD6 (kelch repeat and BTB domain-containing protein 6)
- KCMF1 (potassium channel modulatory factor 1)
- KLHL20 (kelch like family member 20)
- LIMK2 (LIM domain kinase 2)
- LOC100739840 (E3 ubiquitin-protein ligase ZNRF1)
- LOC102165807 (E3 ubiquitin-protein ligase Itchy homolog)
- MARCHF6 (membrane associated ring-CH-type finger 6)
- MID2 (midline 2)
- NEDD4L (NEDD4 like E3 ubiquitin protein ligase)
- PRPF19 (pre-mRNA processing factor 19)
- RNF14 (ring finger protein 14)
- RNF170 (ring finger protein 170)
- RNF187 (ring finger protein 187)
- RNF216 (ring finger protein 216)
- RNF25 (ring finger protein 25)
- RNF26 (ring finger protein 26)
- RNF34 (ring finger protein 34)
- RNF39 (ring finger protein 39)
- RNF5 (ring finger protein 5)
- RNF6 (ring finger protein 6)
- RNF7 (ring finger protein 7)
- RNF8 (ring finger protein 8)
- SHARPIN (SHANK associated RH domain interactor)
- SKP2 (S-phase kinase associated protein 2)
- SPSB3 (splA/ryanodine receptor domain and SOCS box containing 3)
- SYVN1 (synoviolin 1)
- TNFAIP3 (TNF alpha induced protein 3)
- TRAF2 (TNF receptor associated factor 2)
- TRAF7 (TNF receptor associated factor 7)
- TRIM10 (tripartite motif containing 10)
- TRIM25 (tripartite motif containing 25)
- TRIM26 (tripartite motif containing 26)
- TRIM27 (tripartite motif containing 27)
- TRIM45 (tripartite motif containing 45)
- TRIM55 (tripartite motif containing 55)
- TRIM62 (tripartite motif containing 62)
- TRIM65 (tripartite motif containing 65)
- TRIM69 (tripartite motif containing 69)
- TTC3 (tetratricopeptide repeat domain 3)
- UBE2D4 (ubiquitin conjugating enzyme E2 D4)
- UBE2E2 (ubiquitin conjugating enzyme E2 E2)
- UBE2E3 (ubiquitin conjugating enzyme E2 E3)
- UBE2N (ubiquitin conjugating enzyme E2 N)
- UBE2O (ubiquitin conjugating enzyme E2 O)
- UBE2Q2 (ubiquitin conjugating enzyme E2 Q2)
- UBR2 (ubiquitin protein ligase E3 component n-recognin 2)
- UBR4 (ubiquitin protein ligase E3 component n-recognin 4)
- WDR24 (WD repeat domain 24)
- XIAP (X-linked inhibitor of apoptosis)
- ZFP91 (ZFP91 zinc finger protein, atypical E3 ubiquitin ligase)
- ZNRF2 (zinc and ring finger 2)

GO term: protein polyubiquitination
Addition of multiple ubiquitin groups to a protein, forming a ubiquitin chain.
Identifier: GO:0000209
Synonyms: protein polyubiquitinylation; protein polyubiquitylation
Parent terms: is a protein ubiquitination
Child terms with annotated genes: protein K29-linked ubiquitination (9); protein K27-linked ubiquitination (13); protein K63-linked ubiquitination (41); protein K48-linked ubiquitination (75); protein K11-linked ubiquitination (28); protein K6-linked ubiquitination (12); protein linear polyubiquitination (3); protein branched polyubiquitination (13); protein K33-linked ubiquitination (2)
